Gene set: Achromatopsia ORPHA:49382
Species: Homo sapiens
Database: Enrichr library Orphanet Augmented 2021
Set type: genes associated with a disease
Resource: http://www.orphadata.org/

Genes (107):
CFAP70, CARF, SENP7, TET2, SLC24A1, RPGR, EYS, CCDC148, BSPH1, AMN1, NPVF, PDE6C, GNL2P1, GRM6, PCDH15, ZPBP, RCVRN, VPS13C, SAMD7, KANSL1L, LYST, LRIT1, RRH, NEUROD4, TEX9,
OPN1MW, CABP5, PDC, RAX2, RPGRIP1, SLC4A5, ANKAR, GNAT2, TBC1D32, PDE6H, SPATA1, TMC2, ZNF81, DNAH7, FBXO15, APC, FAM151B, CC2D2B, RP1L1, PIAS1, IMPG2, RICTOR, KIF27, LRRC37A3, BRD10,
PIK3C3, KCNV2, PDE6A, CCDC66, SYNJ1, CNGB3, POLK, SLC35F4, CCDC191, CEP162, RBP3, DENND4A, RGR, ARR3, OPN1LW, CLRN1, FABP12, PDZPH1P, BAZ2B, TSPAN19, KIAA0825, CNGA3, RS1, OR6B3, ATF6,
SAXO6, GNAT1, MPP4, SCAPER, FLACC1, GUCA1C, DICER1, CCDC30, OMG, GABRR3, AP002962, EFCAB6, FSD1L, FBXL13, CAPS2, RHO, CDKL3, KLHL8, IFT88, RP1, AK9, DEFB119, CCDC13, CABP2, CFAP69,
CPLX4, OPN1MW2, GRIK1, MAK, MAP3K2, GUCY2F, CNGB1
